# Fenthion

Organism: Homo sapiens
Source: Harmonizome dataset CTD Gene-Chemical Interactions
Set type: chemical
Association: gene-chemical associations by manual literature curation
Measurement: association by literature curation

An organic thiophosphate that is O,O-dimethyl hydrogen phosphorothioate in which the hydrogen atom of the hydroxy group is replaced by a 3-methyl-4-(methylsulfanyl)phenyl group. It exhibits acaricidal and insecticidal activities. (Chemical Entities of Biological Interest Ontology, CHEBI_34761)

Genes (8):
- CYP3A5 (cytochrome P450 family 3 subfamily A member 5)
- BCHE (butyrylcholinesterase)
- CYP3A4 (cytochrome P450 family 3 subfamily A member 4)
- ACHE (acetylcholinesterase (Yt blood group))
- AR (androgen receptor)
- ESRRG (estrogen related receptor gamma)
- FMO1 (flavin containing dimethylaniline monoxygenase 1)
- CYP3A7 (cytochrome P450 family 3 subfamily A member 7)

Link: http://ctdbase.org/detail.go?type=chem&acc=D005284
